Organism: Caenorhabditis elegans
Source: Alliance of Genome Resources curated wild-type expression

Genes expressed here (8):
- baz-2 (Bromodomain adjacent to zinc finger domain protein 2): (Nematoda Life Stage, in situ reporter) PMID:10850666
- elt-6 (Transcription factor elt-6): (Nematoda Life Stage, in situ reporter) PMID:11532911
- egl-18 (Putative transcription factor egl-18): (Nematoda Life Stage, in situ reporter) PMID:11532911
- plx-2 (Plexin-2): (Nematoda Life Stage, in situ reporter) PMID:22197242
- vab-1 (Ephrin receptor 1): (Nematoda Life Stage, in situ reporter) PMID:22197242
- ten-1 (EGF-like domain-containing protein;Teneurin-1;Tox-GHH domain-containing protein): (Nematoda Life Stage, in situ reporter) PMID:15936327
- pax-3 (Paired box protein 3 homolog): (embryo Ce, in situ reporter) PMID:26953187
- egl-20 (Protein Wnt): (Nematoda Life Stage, in situ reporter) PMID:10619031

Structure: P9/10L
Cell of lineage ABplapapap, born in embryo, one of a group of postembryonic blast cells for ventral cord motorneurons, ventral hypodermis, vulva, male preanal ganglion; ventral hypodermis in L1.
Identifier: WBbt:0004412
Synonyms: ABplapapap
Parent terms: is a embryonic cell; is a ventral cord blast cell
